Organism: Homo sapiens
Source: ChEA3, GTEx co-expression library
Content: the 300 genes whose expression follows the factor's most closely across GTEx samples

Co-expressed genes (300):
PPM1D, RNF139, TAF5, KIAA0586, DCAF10, CCDC126, C3orf38, METTL14, USP1, ESCO1, ZNF20, ZNF829, TLK2, ZNF200, KATNA1, RPP38, GCC1, KIF27, INTS6, ASXL2, USP42, CSNK1G1, USP37, SUPT20H, VCF1,
AHCTF1, TBP, FBXL20, ZNF570, SIRT1, TFAM, TMF1, WAPL, ZNF567, MOCS3, NUP98, ZBTB35, RNF138, G2E3, TRIP12, CCDC117, MEX3C, WDR53, CEP76, SBNO1, RBM7, HYLS1, R3HCC1L, SENP1, ZNF264,
SNIP1, ZNF574, RNFT1, RSBN1L, SUV39H2, EXOSC3, HARBI1, ZKSCAN5, SWT1, TRAPPC8, ZNF473, ZNF677, TBCCD1, ZNF646, ASB7, BRAP, CNOT10, MYNN, OSER1, TPR, ST7L, RBM27, TBK1, CEP135, LRR1,
KPNB1, ZNF766, JRKL, HAPSTR1, SMC3, CEP162, MSL3B, POLR2D, MED26, ZC3H14, ERCC4, CCNT1, UBTD2, SPDYE1, IFT56, C2orf42, DBF4, WDR20, ISG20L2, KIAA1586, PIGV, TRIM13, UIMC1, ATRIP, ADAT1,
RNF38, C18orf54, ZNF487, SLC38A9, DIS3, ZKSCAN4, RSPRY1, USP32, ZBTB39, HOMEZ, ZSCAN29, GIGYF2, GTF2H1, MORC2, VIRMA, FIP1L1, EP300, ZNF410, FANCM, ZNF830, KLHL15, ZFP91, TENT4B, USP8, PDZD8,
CMTM1, TRMT5, DDX20, COIL, ZC3H10, MSH6, POLR3C, CEP350, UBN1, DCAF1, MRGBP, DNAJC14, CBL, PMS1, ALMS1, DCUN1D1, BBX, ZNF546, PHF13, IPO5, SUZ12, FAM209A, ARID2, SETX, EDRF1,
NOXRED1, TEX30, BUD13, LRIF1, DUSP18, LYAR, SIRPD, NUP155, ARMC12, CPSF3, SETDB1, GMPS, HSPA1L, TSSK4, ZNF555, HAUS6, ADNP-AS1, ZMYM5, SGO2, MED7, ZDHHC20, PSMC3IP, SAP130, NFYA, RAE1,
IHO1, RBBP6, DHX57, CDKN2AIP, EID3, CUL3, C10orf88, SYCE2, POC5, SPMIP4, MIEF1, HROB, AUNIP, TMPO-AS1, MGA, ZFAND4, GARIN1A, HERPUD2, CDK12, APH1B, ZNF597, CCDC77, RNF19B, ZNF280C, ATF7IP,
CNTRL, NUP214, ZWILCH, XRRA1, CCDC150, SOFU1, TSSK3, FAM209B, TASOR, ZNHIT2, PRMT5-AS1, MED13, IGF2BP1, HSF2BP, UPF2, CUL1, PCM1, KIF2C, CNOT1, GEMIN6, SHOC1, POLD3, VRK3, TMEM202-AS1, SPESP1,
ARFGEF1, CCDC59, ANKRD61, ACTRT3, SHOC2, MEIOC, CTR9, RNF32, DSN1, RAD17, BAG5, CFAP92, TRIM39, SRRM5, SMC6, TLE4, FAM53C, POLK, PJVK, MEX3B, DRICH1, PPM1G, SPDYA, ANKAR, REST,
NDUFV2-AS1, CTAGE7P, ZNF614, FBXL13, FAM53A, EYS, RNF168, MALINC1, ZC3H11B, SAMD15, TEX14, ZNF560, SCAND3, ATXN7L1, FAM238A, ITPRIPL1, ADAM21, SPATC1, ARID4B, SFR1, THUMPD3, ATP6V1E2, GPR135, CENPU, SAYSD1,
KDM5B, TOE1, ING1, LINC00452, MIER1, INTS8, ZC3H18, AKR1E2, CSNK1G2-AS1, CEP295NL, POLG2, TSPAN16, CCDC121, CATSPER1, GLB1L, KNL1, ADCY10, LRRIQ3, ZNF669, SETD9, DPEP2NB, ALKBH3-AS1, SETD2, MKRN2, IQCN

Transcription factor: TOPORS (TOP1 binding arginine/serine rich protein, E3 ubiquitin ligase)
